alpha1-adrenergic receptor activity
Xenopus tropicalis, Gene Ontology annotations

Combining with epinephrine or norepinephrine to initiate a change in cell activity via activation of a G protein, with pharmacological characteristics of alpha1-adrenergic receptors; the activity involves transmitting the signal to the Gq alpha subunit of a heterotrimeric G protein.

Identifier: GO:0004937
Synonyms: alpha1 adrenoceptor
Parent terms: is a alpha-adrenergic receptor activity
Aspect: molecular function
Evidence codes: IBA biological aspect of ancestor; IEA electronic annotation

Genes annotated directly (3):
- adra1b (adrenoceptor alpha 1B): enables, IEA; IBA
- adra1d (adrenoceptor alpha 1D): enables, IEA; IBA
- adra1a (adrenoceptor alpha 1A): enables, IEA; IBA
